# cerebral cortex GABAergic interneuron migration (GO:0021853)

Organism: Homo sapiens
Source: miEAA, GO Annotations indirect mature

microRNAs (22):
- hsa-miR-6510-5p
- hsa-miR-3134
- hsa-miR-4690-5p
- hsa-miR-26b-5p
- hsa-miR-8069
- hsa-miR-7-5p
- hsa-miR-5690
- hsa-miR-3919
- hsa-miR-506-5p
- hsa-miR-6077
- hsa-miR-892c-5p
- hsa-miR-9-5p
- hsa-miR-6165
- hsa-miR-335-5p
- hsa-miR-4764-5p
- hsa-miR-504-5p
- hsa-miR-2392
- hsa-miR-4711-3p
- hsa-miR-218-2-3p
- hsa-miR-218-1-3p
- hsa-miR-4756-3p
- hsa-miR-382-5p
